Cell type: Nephron progenitor cell, Kidney
Species: Homo sapiens
Database: CellMarker 2.0
Papers: Single-cell analysis reveals congruence between kidney organoids and human fetal kidney. Genome medicine 2019 (PMID 30674341) | Reporter-based fate mapping in human kidney organoids confirms nephron lineage relationships and reveals synchronous nephron formation. EMBO reports 2019 (PMID 30858339)
Tissue: Kidney
Condition: normal

Marker genes (7):
- CITED1 (Cbp/p300 interacting transactivator with ED-rich tail 1): experiment (PMID 30858339)
- CRABP2 (cellular retinoic acid binding protein 2): experiment (PMID 30674341)
- DAPL1 (death associated protein like 1): experiment (PMID 30674341, 30858339)
- EYA1 (EYA transcriptional coactivator and phosphatase 1): experiment (PMID 30858339)
- LYPD1 (LY6/PLAUR domain containing 1): experiment (PMID 30674341)
- SALL1 (spalt like transcription factor 1): experiment (PMID 30858339)
- SIX1 (SIX homeobox 1): experiment (PMID 30674341)
